Set: adp-ribosylation factor
Species: Homo sapiens
Database: Harmonizome dataset Biocarta Pathways
Link: http://cgap.nci.nih.gov/Pathways/BioCarta/h_arapPathway
Set type: pathway
Association: protein-pathway associations from curated pathways
Measurement: association by literature curation

Genes (29):
- CYTH3 (cytohesin 3)
- CYTH4 (cytohesin 4)
- ARHGAP4 (Rho GTPase activating protein 4)
- COPA (coat protein complex I subunit alpha)
- CARD16 (caspase recruitment domain family member 16)
- CHN1 (chimerin 1)
- RALBP1 (ralA binding protein 1)
- CYTH2 (cytohesin 2)
- ARFGAP1 (ARF GTPase activating protein 1)
- KDELR1 (KDEL endoplasmic reticulum protein retention receptor 1)
- ARAP2 (ArfGAP with RhoGAP domain, ankyrin repeat and PH domain 2)
- ARFGEF1 (ARF guanine nucleotide exchange factor 1)
- ARFGAP3 (ARF GTPase activating protein 3)
- ARF1 (ARF GTPase 1)
- GPLD1 (glycosylphosphatidylinositol specific phospholipase D1)
- KDELR3 (KDEL endoplasmic reticulum protein retention receptor 3)
- NCF2 (neutrophil cytosolic factor 2)
- ARAP1 (ArfGAP with RhoGAP domain, ankyrin repeat and PH domain 1)
- CYTH1 (cytohesin 1)
- ARHGAP6 (Rho GTPase activating protein 6)
- CLTB (clathrin light chain B)
- ARHGAP5 (Rho GTPase activating protein 5)
- KDELR2 (KDEL endoplasmic reticulum protein retention receptor 2)
- ASAP2 (ArfGAP with SH3 domain, ankyrin repeat and PH domain 2)
- CLTA (clathrin light chain A)
- ARHGAP1 (Rho GTPase activating protein 1)
- ARFGEF2 (ARF guanine nucleotide exchange factor 2)
- ASAP1 (ArfGAP with SH3 domain, ankyrin repeat and PH domain 1)
- GBF1 (golgi brefeldin A resistant guanine nucleotide exchange factor 1)
